Organism: Drosophila melanogaster
Source: Alliance of Genome Resources disease annotations
Evidence codes: IEA electronic annotation

Associated genes (1):
- ush (u-shaped): implicated via orthology, IEA based on ZFPM2 (Hsa)

Disease: 46,XY sex reversal 9
A 46 XY sex reversal characterized by an XY karyotype, phenotypically female genitalia and failure to develop secondary sexual characteristics at puberty including menstruation that has material basis in heterozygous mutation in the ZFPM2 gene on chromosome 8q23.1.
Identifier: DOID:0111770
Synonyms: 46,XY sex reversal, ZFPM2-related; SRXY9
Parent terms: is a autosomal dominant disease; is a 46,XY complete gonadal dysgenesis
